Organism: Saccharomyces cerevisiae S288C
Source: Gene Ontology annotations
Aspect: molecular function
Evidence codes: IBA biological aspect of ancestor; IDA direct assay; IEA electronic annotation

Genes annotated directly (1):
- HTS1: enables, IDA (part of histidyl-tRNA aminoacylation) PMID:9724720; IEA; IBA

GO term: histidine-tRNA ligase activity
Catalysis of the reaction: ATP + L-histidine + tRNA(His) = AMP + diphosphate + L-histidyl-tRNA(His).
Identifier: GO:0004821
Synonyms: histidyl-tRNA synthetase activity
Parent terms: is a aminoacyl-tRNA ligase activity
